microRNA set: UMP biosynthetic process
Species: Homo sapiens
Database: miEAA, miRPathDB GO Biological process mature

microRNAs (2):
hsa-miR-143-3p, hsa-miR-34a-5p
